Organism: Sus scrofa
Source: Gene Ontology annotations
Aspect: molecular function
Evidence codes: IEA electronic annotation

Genes annotated directly (2):
- APP (amyloid beta precursor protein): enables, IEA
- NUP62 (nucleoporin 62): enables, IEA

GO term: PTB domain binding
Binding to a phosphotyrosine-binding (PTB) Binding to a phosphotyrosine-bindin domain.
Identifier: GO:0051425
Synonyms: phosphotyrosine-interacting domain binding
Parent terms: is a protein domain specific binding
